ARHGAP6 (Homo sapiens): relations recorded in MSigDB transcription factor motif sets

ARHGAP6 has its expression controlled by CEBPA; E2F1; E2F4; EN1; ESRRA; FOXO4; HAND1; HSF1; KLF12; LEF1; MECOM; NF1; NR3C1; PAX4; PGR; POU2F1; RB1; SP1; SP3; TFDP1; TFDP2; TLX2; VSX1.